ATP-binding cassette transporter C8 (ABCC8)
Therapeutic Target Database, successful target

Gene: ABCC8
Synonyms: Sulfonylurea receptor 1; SUR1-type K(ATP) channel; SUR1; Kir6.2/SUR1; ATPbinding cassette subfamily C member 8; ABCC8
Class: ABC transporter
Function: Putative subunit of the beta-cell ATP-sensitive potassium channel (KATP). Regulator of ATP-sensitive K(+) channels and insulin release.

Drugs by highest clinical status
Approved: Glibenclamide (modulator); Acetohexamide (modulator); Gliclazide (blocker); Tolbutamide (blocker); Glimepiride (blocker); Repaglinide (blocker)
Phase 1: NN-414 (modulator)
Investigative: NS-11757 (modulator); HBR-985 (inhibitor)
